GO term: diphosphoinositol-polyphosphate diphosphatase activity
Species: Aspergillus nidulans FGSC A4
Database: Gene Ontology annotations
Description: Catalysis of the reaction: diphospho-1D-myo-inositol polyphosphate + H2O = 1D-myo-inositol polyphosphate + phosphate.
Identifier: GO:0008486
Synonyms: diphospho-myo-inositol-polyphosphate diphosphohydrolase activity; diphosphoinositol polyphosphate phosphohydrolase activity; diphosphoinositol-polyphosphate phosphohydrolase activity
Parent terms: is a pyrophosphatase activity
Child terms with annotated genes: inositol diphosphate tetrakisphosphate diphosphatase activity (1); inositol bisdiphosphate tetrakisphosphate diphosphatase activity (2); inositol diphosphate pentakisphosphate diphosphatase activity (2)
Aspect: molecular function
Evidence codes: IEA electronic annotation

Genes annotated directly (2):
- ANIA_06251 (polyphosphatase DDP1): enables, IEA
- yphA (tyrosine phosphatase family protein): enables, IEA

Further genes annotated to more specific terms (1):
ANIA_05797
